Organism: Danio rerio
Source: Gene Ontology annotations
Aspect: biological process
Evidence codes: ISS sequence or structural similarity

Genes annotated directly (1):
- jmjd4 (jumonji domain containing 4): involved in, ISS

Further genes annotated to more specific terms (1):
- jmjd6 (jumonji domain containing 6, arginine demethylase and lysine hydroxylase)

GO term: protein hydroxylation
The addition of a hydroxy group to a protein amino acid.
Identifier: GO:0018126
Synonyms: protein amino acid hydroxylation
Parent terms: is a protein modification process
Child terms with annotated genes: peptidyl-lysine hydroxylation (1)
